# MHC class Ib protein complex assembly

Organism: Mus musculus
Source: Gene Ontology annotations
Aspect: biological process
Evidence codes: IEA electronic annotation; ISO sequence orthology

The aggregation, arrangement and bonding together of a set of components to form an MHC class Ib protein complex. Class Ib here refers to non-classical class I molecules.

Genes annotated directly (1):
- Tapbp (TAP binding protein): involved in, IEA; ISO

Identifier: GO:0002398
Parent terms: is a MHC protein complex assembly
